endocrine signaling
Macaca mulatta, Gene Ontology annotations

The transfer of information from one cell to another, where an endocrine hormone is transported from the signal-producing cell to the receiving cell via the circulatory system (via blood, lymph or cerebrospinal fluid). The signaling cell and the receiving cell are often distant to each other.

Identifier: GO:0038002
Synonyms: endocrine signalling
Parent terms: is a cell-cell signaling; part of endocrine process
Aspect: biological process
Evidence codes: IEA electronic annotation; ISS sequence or structural similarity

Genes annotated directly (1):
- ADIPOQ (adiponectin, C1Q and collagen domain containing): involved in, IEA; ISS
